Organism: Caenorhabditis elegans
Source: Gene Ontology annotations
Aspect: biological process
Evidence codes: IBA biological aspect of ancestor

Genes annotated directly (1):
- mvb-12 (Multivesicular body subunit 12A): involved in, IBA

GO term: virus maturation
The refolding and structural rearrangements of virion parts to transition from the intermediate virion to the more mature virion. Maturation usually involves proteolysis events and changes in the folding of the virion proteins. Can occur inside the host cell or after release.
Identifier: GO:0019075
Synonyms: viral maturation
Parent terms: is a viral process; part of viral life cycle
